Organism: Mus musculus
Source: Rat Genome Database disease ontology annotations
Evidence codes: IEP expression pattern; ISO sequence orthology

Genes annotated directly (6):
- Slc29a1 (solute carrier family 29 (nucleoside transporters), member 1): ISO from CTD PMID:21283641
- Npy5r (neuropeptide Y receptor Y5): ISO PMID:18828811
- Drd2 (dopamine receptor D2): susceptibility, ISO PMID:23238469
- Slc6a3 (solute carrier family 6 (neurotransmitter transporter, dopamine), member 3): ISO from CTD PMID:27219321
- Pdyn (prodynorphin): IEP PMID:15869750
- Cacna1d (calcium channel, voltage-dependent, L type, alpha 1D subunit): susceptibility, ISO PMID:25556199

Disease: Alcohol Withdrawal Seizures
A condition where seizures occur in association with ethanol abuse (ALCOHOLISM) without other identifiable causes. Seizures usually occur within the first 6-48 hours after the cessation of alcohol intake, but may occur during periods of alcohol intoxication. Single generalized tonic-clonic motor seizures are the most common subtype, however, STATUS EPILEPTICUS may occur. (Adams et al., Principles of Neurology, 6th ed, p1174)
Identifier: DOID:9004120
Synonyms: Alcoholic Seizure; Alcoholic Seizures; Alcohol Withdrawal Induced Major Motor Seizure; Alcohol Withdrawal Induced Seizure; Alcohol Withdrawal-Induced Seizures; Alcohol Withdrawal Induced Status Epilepticus
Parent terms: is a epilepsy; is a alcohol withdrawal syndrome; is a Alcohol-Induced Disorders, Nervous System
